Organism: Homo sapiens
Source: Human Phenotype Ontology gene annotations

Genes with this phenotype in their diseases (1):
- GYG1 (glycogenin 1): polyglucosan body myopathy type 2 (OMIM:616199, 5/5)

Phenotype: Muscle fiber polyglucosan inclusion bodies
Accumulation of a poorly branched and poorly spherical amylopectin-like glycogen (polyglucosan) in muscle fibers.
Identifier: HP:0034766
Synonyms: Muscle biopsy: polyglucosan accumulation
Parent terms: is a Muscle fiber inclusion bodies
